GO term: Cul4-RING E3 ubiquitin ligase complex
Species: Gallus gallus
Database: Gene Ontology annotations
Description: A ubiquitin ligase complex in which a cullin from the Cul4 family and a RING domain protein form the catalytic core; substrate specificity is conferred by an adaptor protein.
Identifier: GO:0080008
Parent terms: is a cullin-RING ubiquitin ligase complex
Child terms with annotated genes: Cul4A-RING E3 ubiquitin ligase complex (14); Cul4B-RING E3 ubiquitin ligase complex (6)
Aspect: cellular component
Evidence codes: IBA biological aspect of ancestor; IEA electronic annotation; ISS sequence or structural similarity

Genes annotated directly (6):
- DCAF12L2 (DDB1 and CUL4 associated factor 12 like 2): part of, ISS; IBA
- DCAF13 (DDB1 and CUL4 associated factor 13): part of, IEA; ISS
- DCAF4L2 (DDB1 and CUL4 associated factor 4 like 2): part of, IBA
- DDA1 (DET1 and DDB1 associated 1): part of, IBA; ISS
- DDB1 (damage specific DNA binding protein 1): part of, IEA; ISS
- WDTC1 (WD and tetratricopeptide repeats 1): part of, IBA

Genes annotated directly: part of, IBA; IEA (8):
AMBRA1, DCAF1, DCAF10, DCAF15, DCAF17, DCAF5, DCAF6, DCAF8

Genes annotated directly: part of, IEA (8):
DCAF7 CUL4B RBX1 DTL DDB2 FBXW5 DET1 CUL4A

Further genes annotated to more specific terms (7):
ARIH1, WDR77, GLMN, CDKN1B, RFWD2, CRBN, TRPC4AP
